Golgi organization
Danio rerio, ZFIN single-gene phenotypes, by affected structure or process

A process that is carried out at the cellular level which results in the assembly, arrangement of constituent parts, or disassembly of the Golgi apparatus.

Identifier: GO:0007030
Synonyms: Golgi apparatus organization; Golgi organisation
Parent terms: is a organelle organization; part of endomembrane system organization
Aspect: biological process

Genes whose perturbation gives this phenotype (1):
- vps51 (VPS51 subunit of GARP complex): (disrupted) vps51<p9emcf/p9emcf> ZDB-PUB-060412-3
